Transcription factor: ZNF606 (zinc finger protein 606)
Species: Homo sapiens
Database: ChEA3, Enrichr query co-occurrence library
Content: the 300 genes that most often appear with the factor in gene lists submitted for enrichment analysis

Co-occurring genes (298):
EGR1, ZSCAN18, ZNF260, NCOA3, ZNF329, ZNF91, HOOK2, PXDN, ZNF43, ZNF84, PIGU, ZNF615, LRIG1, ZNF528, PDPK1, COLEC11, SOX4, ZNF83, ZNF253, NREP, ZNF610, SMIM29, ZNF616, ZNF302, HOOK1,
ZFP30, ZNF667, ZNF790, HHAT, ZNF585A, ZNF135, ZNF419, ZNF627, ZNF529, ZNF493, VSIG2, ZNF345, ZNF711, ZNF256, SERPINB8, ZNF226, ZFP37, ZNF180, ZNF160, ZNF569, ZIK1, ZFP28, DLEC1, TP53INP1, ZNF772,
CHD6, THBS1, DDIT4, ZNF605, ZNF136, ZNF420, ZNF320, ZNF570, POLR1G, BCL11A, KLHL24, ZNF571, ZNF274, ZNF608, ZNF347, PBX1, ZNF573, FOS, ZNF292, ZNF350, ZNF439, ZNF844, ZFP14, ZNF566, ZNF227,
BAZ2B, ZNF506, ZNF300, ARID5B, ZNF117, ZNF404, ZNF382, ZNF14, TXNIP, JUN, CADPS2, LCOR, ZNF470, FEM1C, BHLHE40, AURKB, ZNF141, IFIT3, ZNF10, ZNF701, ZNF551, ZNF577, PCMTD2, ZNF112, ZFP90,
VAV3, MELTF, ZFP82, FGFR1, ZNF93, ZNF471, ZNF879, EFNA2, ZNF184, ZNF416, CITED2, ZNF568, ZNF268, AUTS2, EPM2AIP1, SENP7, ZNF549, KLF12, FZD9, ZFP62, ENC1, IFI44, TCF7L2, ZNF432, POLR1B,
PNISR, ZNF248, CDKN1A, ZBTB10, ID3, DMTF1, ITGB8, ZNF12, ZNF441, ZNF418, CCNG2, CHD9, ZNF594, ZNF829, KLF4, SOX11, BRWD1, ATOSA, ZKSCAN1, SSBP2, ZNF189, ZNF426, ZNF567, ZNF415, PTP4A3,
CHEK2, RFX3, IFIT1, ZNF134, LPAR1, PIK3R1, ZNF585B, ZNF550, PCDHB16, ZNF140, PLAG1, TSC22D3, PGF, MYC, ZNF254, JAG1, BACH2, PTCH1, ZBED5, ZNF680, ZNF793, ZNF181, FANCA, SYNE2, TIA1,
RORA, NEDD9, ZNF613, RSBN1, SYTL2, KLF2, ATRX, ZNF607, ZNF429, ZNF85, STAT1, EFNB2, LUC7L3, CELSR1, GATD3, ZNF544, ARRDC3, ZNF682, ZNF644, POLI, PKN1, BIRC3, ZNF461, ZNF614, ITM2C,
CTDSP2, BTG2, MRTFA, PSD3, GNPDA1, SATB1, ZNF33B, ZNF514, DEPP1, ZNF776, ZNF700, EFHC1, RCOR3, ZFHX3, CLK4, TRPS1, ZNF417, ABCA1, CXCL10, RHOB, NEURL1, KMT5B, CREBRF, PRNP, WDR5B,
ZNF33A, ZNF780B, SALL2, ALCAM, DUSP12, NEDD4L, ZNF331, ZNF251, ZNF440, ZNF813, IRS2, TRIB2, ZNF548, ZNF559, ATM, OGT, ZNF665, ZNF75A, PMEPA1, KDM5B, MACROH2A2, MEF2C, BCL6, SETBP1, ZNF107,
ZNF234, NBEA, DUSP6, MEIS1, ZNF223, NR3C1, ATF3, CCND1, RETREG1, TUBA1A, PDCD4, ZNF211, ZBED8, TIGD7, DDR2, MEIS2, PTPN13, PCDHGA5, PRSS23, SOX9, TOGARAM1, ABCB1, ZNF224, TTC14, RNPC3,
NAV2, JMJD1C, ZFP3, NDRG1, CEMIP2, ZNF280D, PLPPR3, NFIB, MEST, FOSB, SESN1, RSAD2, OSER1, NRIP1, ANXA1, ZKSCAN7, ZNF600, DHRS3, APOLD1, B3GNT2, ZBTB20, ZNF177, GPNMB
